prostate gland growth
Canis lupus familiaris, Gene Ontology annotations

The increase in size or mass of the prostate gland where the increase in size or mass has the specific outcome of the progression of the gland, from its formation to its mature state.

Identifier: GO:0060736
Parent terms: is a developmental process involved in reproduction; is a organ growth; part of prostate gland development
Child terms with annotated genes: prostate gland morphogenetic growth (1)
Aspect: biological process
Evidence codes: IBA biological aspect of ancestor; IEA electronic annotation

Genes annotated directly (1):
- PSAP (prosaposin): involved in, IBA; IEA

Further genes annotated to more specific terms (1):
SOX9
